Organism: Homo sapiens
Source: ChEA3 tissue library, cervix
Content: genes co-expressed with the factor in samples of this tissue

Co-expressed genes (300):
GMFB, ZPR1, CD3D, XCL2, KCNJ2, GPM6A, NCALD, CD52, NEUROD2, FGF23, PILRA, COX17, COMMD6, S100B, ATAD3C, CYBB, TYROBP, SINHCAFP3, GMFG, MAFF, RP11-139K1.2, RASGEF1B, AIF1, CLEC7A, FERMT3,
CHRNA6, CTSS, GLRX, BST1, NLRP3, LCP2, TMBIM4, LCMT2, ARHGDIB, CSF2RB, LY96, MS4A6A, TMSB4XP4, FGL2, IGSF6, AC016708.2, PIK3CG, CD2, Z97634.3, NEDD4L, SELENOK, TNFSF13B, LPAR4, AK6, AC073055.2,
RP11-706O15.8, CTB-63M22.1, GPR34, RUNX3, PRRG3, ATP5PF, BMPR1B, GPR183, GNLY, LSM3, CYTIP, LPAR6, CKLF, RP11-382D8.5, AHDC1, FCGR3A, C1orf54, HLA-DMA, CKLF-CMTM1, RP11-745O10.4, KLRB1, SLAMF6, NR1I3, LGALS2, LAMTOR3,
RGS1, RPL36A-HNRNPH2, CXCL14, LST1, CD53, DHRS7, CD69, GIMAP4, PTPRC, TPRKB, TMEM35B, ALOX5AP, CARD16, AC090498.1, LY86, CD48, TBXAS1, CAMK2B, PDGFA, CH17-60O17.11, IGHVII-44-2D, LCP1, HCLS1, FCER1A, SLC7A7,
RPL21P131, EAF2, RALYL, FGR, KGD4, GAPT, RPL34, ITGAX, VPS29, PNPLA8, HLA-DPA1, CLEC12A, ATP5F1A, RP11-1046B16.1, AL513523.1, AL513523.2, GPR84, PRAM1, LYZ, OTUD1, EVI2A, TREM1, RNASE6, RP11-48B14.1, FYB1,
NCF2, RP11-771F20.1, MRPS18C, MTRNR2L3, EVI2B, AMZ2P1, RHBG, ADGRE3, CCR6, S100A12, FCGR2B, PLEK, AQP9, ORM1, CPXM2, TLR4, RPL3P4, RGS18, AC091633.2, SLA, TIPE2, CD300E, FCN1, BID, C2orf76,
B2M, RP11-631M6.2, MARCHF1, SDHD, STX8, IAH1, VAMP8, CASP1, GZMA, ATP5MG, CLEC2B, CD36, PECAM1, RPS6P20, RAMAC, PHACTR1, SLC9A4, CD58, RP11-114H23.3, AC016712.1, DOCK2, STX11, SERPINB9, RP11-118F2.2, ATP6V0E1,
HAMP, MRPS33, CPB1, MRPL57, CHST5, CH17-8C20.5, CACNG2, RPL36AL, CD28, PIK3AP1, CCL3L3, C1orf162, RBX1, TM6SF1, RP11-691N7.6, CASP4, RPL31P11, AC013404.1, SIGLEC15, FCER1G, CTD-2521M24.4, SPIB, RGS2, RIT1, FCAR,
FCGR1BP, AL592183.1, SCYL3, RP11-346I3.2, RP5-859M6.1, MTND4P30, TBC1D7, ABRACL, PLBD1, CCL5, GIMAP1, APOBEC3D, QPCT, RP11-553N16.1, CLEC2D, COXFA4, CD84, SH3BGRL3, DGKB, S100A8, DNMT3A, UQCR10, MGST2, IFNGR1, TPMT,
TLR10, CCL3, TMEM50B, SS18L2, C9orf72, PIGP, CLEC1B, ST8SIA4, TLR8, ANKRD12, PDCL3, PTPRE, GIMAP7, OSTF1, SEC61G, BCL2A1, LRRC56, HIKESHI, ARHGAP15, IRF2, LRRC69, PIK3R5, RP11-44F14.1, DBI, RP11-113I24.1,
ATP5F1EP2, RP11-7F17.1, RASSF2, ST3GAL6, RPS6KA6, AC016739.2, RPS6P25, RPL24P2, IL2RG, CORO1A, ARHGAP25, CADM1, GZMK, HS3ST1, NPFFR1, CCNI2, NOL7, NSRP1, GPR65, SHOC2, MAP3K13, TMIGD3, IFI30, HLA-DMB, CCR1,
MAFB, JAML, ATF7IP2, CCNH, TMEM126A, TLR2, LYN, FPR1, EYA1, RP1-182O16.1, ATG3, PSENEN, ANKRD44, PCDHA5, RTN1, NDUFA5, MILR1, MYO9A, CHURC1-FNTB, KCNJ15, AC069542.1, RHOH, LAIR1, TRAT1, AOAH

Transcription factor: ZNF302 (zinc finger protein 302)
